Organism: Homo sapiens
Source: Probes & Drugs

Targets (18):
- GABRA1 (gamma-aminobutyric acid type A receptor subunit alpha1): biochemical pActivity 6.72
- GABRA2 (gamma-aminobutyric acid type A receptor subunit alpha2): positive allosteric modulator
- GABRA3 (gamma-aminobutyric acid type A receptor subunit alpha3): positive allosteric modulator
- GABRA4 (gamma-aminobutyric acid type A receptor subunit alpha4): positive allosteric modulator
- GABRA5 (gamma-aminobutyric acid type A receptor subunit alpha5): positive allosteric modulator
- GABRA6 (gamma-aminobutyric acid type A receptor subunit alpha6): positive allosteric modulator
- GABRB1 (gamma-aminobutyric acid type A receptor subunit beta1): positive allosteric modulator
- GABRB2 (gamma-aminobutyric acid type A receptor subunit beta2): positive allosteric modulator
- GABRB3 (gamma-aminobutyric acid type A receptor subunit beta3): positive allosteric modulator
- GABRD (gamma-aminobutyric acid type A receptor subunit delta): positive allosteric modulator
- GABRE (gamma-aminobutyric acid type A receptor subunit epsilon): positive allosteric modulator
- GABRG1 (gamma-aminobutyric acid type A receptor subunit gamma1): positive allosteric modulator
- GABRG2 (gamma-aminobutyric acid type A receptor subunit gamma2): positive allosteric modulator
- GABRG3 (gamma-aminobutyric acid type A receptor subunit gamma3): positive allosteric modulator
- GABRP (gamma-aminobutyric acid type A receptor subunit pi): positive allosteric modulator
- GABRQ (gamma-aminobutyric acid type A receptor subunit theta): positive allosteric modulator
- OPRK1 (opioid receptor kappa 1): biochemical pActivity 5.48
- TSPO (translocator protein): agonist

Compound: ADINAZOLAM
